GO term: copper ion homeostasis
Species: Saccharomyces cerevisiae S288C
Database: Gene Ontology annotations
Description: Any process involved in the maintenance of an internal steady state of copper ions within an organism or cell.
Identifier: GO:0055070
Parent terms: is a monoatomic cation homeostasis; is a inorganic ion homeostasis
Child terms with annotated genes: intracellular copper ion homeostasis (19)
Aspect: biological process
Evidence codes: IBA biological aspect of ancestor; IMP mutant phenotype

Genes annotated directly (2):
- ICS3 (Ics3p): involved in, IMP PMID:26127016
- CCC2 (Cu(2+)-transporting P-type ATPase CCC2): involved in, IBA

Further genes annotated to more specific terms (19):
- COA6 (Coa6p)
- CTR2 (low-affinity Cu transporter)
- CUP2 (Cup2p)
- EMP70 (Emp70p)
- FET3 (ferroxidase FET3)
- GEF1 (Gef1p)
- HAA1 (Haa1p)
- HHT1 (histone H3)
- HHT2 (histone H3)
- MAC1 (Mac1p)
- PIC2 (Cu/Pi carrier)
- SCO1 (Cu-binding protein SCO1)
- SCO2 (putative thioredoxin peroxidase SCO2)
- SLF1 (Slf1p)
- SMF1 (divalent metal ion transporter SMF1)
- SOD1 (superoxide dismutase SOD1)
- TMN2 (Tmn2p)
- TMN3 (Tmn3p)
- VMA3 (H(+)-transporting V0 sector ATPase subunit c)
